Organism: Pseudomonas aeruginosa PAO1
Source: Gene Ontology annotations
Aspect: molecular function
Evidence codes: IBA biological aspect of ancestor; IEA electronic annotation

Genes annotated directly (1):
- glk: enables, IEA; IBA

GO term: glucokinase activity
Catalysis of the reaction: ATP + D-glucose = ADP + D-glucose-6-phosphate.
Identifier: GO:0004340
Parent terms: is a hexokinase activity
